# H3K9me3 K562 hg19

Organism: Homo sapiens
Source: Enrichr library ENCODE Histone Modifications 2015
Set type: genes marked by a histone modification in a cell type, from ChIP-seq
Resource: http://genome.ucsc.edu/ENCODE/downloads.html

Genes (2000):
AADACL4, AARS1, AARS2, ABCA17P, ABCA3, ABCA5, ABCA8, ABCF2, ABHD17C, ABHD3, ABO, ACAD10, ACADM, ACOT12, ACP1, ACP2, ACP5, ACTL8, ACTMAP, ACTR3B, ACTRT3, ACY3, ACYP2, ADAD1, ADAMTS14,
ADCY10, ADCY7, ADGRE1, ADK, ADM5, ADNP2, ADO, ADSS2, AEN, AFG3L1P, AGBL3, AGBL5, AGO1, AHCYL1, AHSA1, AHSP, AIM2, AK2, AKAP10, AKAP13, AKIP1, AKR1C1, AKR1D1, ALAS2, ALDH2,
ALDH5A1, ALG1, ALG10, ALG8, ALKBH3, ALKBH4, ALOX5, ANAPC4, ANGPTL2, ANKRD18DP, ANKRD40, ANKRD54, ANKRD62P1-PARP4P3, ANPEP, ANTXRL, AOPEP, AP1G1, AP3M1, AP3M2, AP3S2, AP4E1, APOBEC3B, APOM, ARB2A, ARCN1,
ARFGAP2, ARFIP2, ARID3B, ARID5B, ARL14EP, ARL4A, ARMH4, ARRDC1-AS1, ART1, ASCC2, ASIC2, ASPM, ASPN, ASPSCR1, ASXL1, ASXL3, ATF7IP, ATF7IP2, ATG16L1, ATP23, ATP5F1B, ATP5F1C, ATP5MC1, ATP5MC2, ATP5MF,
ATP5MF-PTCD1, ATP6V0A1, ATP6V0A2, ATP9B, ATXN7L1, AUH, AURKC, AXDND1, B3GALT6, B3GAT3, B4GALT6, BATF, BATF2, BBLN, BCL2L10, BCL2L13, BEX4, BICD2, BIN2, BIVM-ERCC5, BLCAP, BLM, BLMH, BLOC1S5, BLOC1S5-TXNDC5,
BLVRB, BMF, BMP10, BPIFA2, BRAP, BRCA1, BRCA2, BRF2, BRK1, BSDC1, BSG, BTBD1, BTBD10, BTBD17, BTF3L4, BTNL8, C12orf43, C15orf40, C19orf81, C1orf174, C1orf35, C1orf52, C20orf96, C21orf58, C2CD2,
C2orf69, C5orf22, C6orf52, CA8, CABIN1, CALM3, CALN1, CALR, CALY, CAMLG, CAPN7, CAPRIN1, CARD18, CASS4, CAT, CBFA2T3, CBL, CBLL1, CBR1, CCDC12, CCDC144BP, CCDC15, CCDC150, CCDC162P, CCDC166,
CCDC167, CCDC174, CCDC25, CCDC43, CCDC47, CCDC63, CCDC71, CCDC71L, CCDC8, CCDC82, CCDC90B, CCND3, CCNI, CCNL2, CCNQP1, CCNT1, CCT6B, CCT7, CCT8L2, CD209, CD247, CD300A, CD47, CD7, CDC16,
CDC20, CDC23, CDC26, CDC27, CDC34, CDC42SE1, CDCP1, CDIP1, CDK10, CDK12, CDK16, CDK20, CDK5RAP2, CDK5RAP3, CDK9, CDKL2, CDKL3, CDKN3, CEACAM18, CEACAM19, CEBPE, CECR2, CENPA, CENPBD1P, CENPP,
CEP164, CEP295, CEP350, CEP44, CEP72, CEP85, CFAP53, CFAP57, CGAS, CHEK2P2, CHFR, CHM, CHMP3, CHP2, CHRDL2, CHST7, CHTF8, CHURC1, CHURC1-FNTB, CIAO2A, CIB1, CIC, CILP, CIRSR, CIZ1,
CKLF, CKLF-CMTM1, CLEC3B, CLK4, CLN6, CLNS1A, CLPTM1, CMIP, CMPK1, CNOT4, CNP, COA6, COA7, COG3, COG4, COG5, COG6, COL28A1, COL6A2, COL6A4P1, COMMD5, COPE, COPRS, COPS2, COQ7,
COX16, COX6C, COX7A2, CPA2, CPA5, CPNE2, CPSF7, CPT1C, CR1, CROCCP2, CRTAP, CRY1, CSAD, CSF2RA, CSNK1G3, CSNK2A1, CSTF2, CSTF3, CT45A6, CT55, CTAGE1, CTTNBP2NL, CTU2, CUL4B, CXCL8,
CYB5B, CYP17A1, CYP26A1, CYP26C1, CYP2R1, CYTH4, DAZAP2, DBF4B, DCAF4L1, DCTN6, DDB1, DDIT4, DDX10, DDX11L1, DDX11L9, DDX17, DDX24, DDX25, DDX27, DDX39B, DDX42, DDX49, DDX50, DDX60L, DEK,
DENND1A, DENND4A, DEXI, DGLUCY, DHODH, DHX34, DHX40, DIP2A, DIRAS3, DIS3L, DISP1, DLEU2, DLG5, DLK2, DMAC2L, DMRTB1, DMRTC2, DNAH10, DNAH14, DNAH7, DNAJA2, DNAJB11, DNAJB12, DNAJB6, DNAJC1,
DNAJC17, DNAJC6, DNAJC7, DNM1, DNMT3B, DONSON, DORIP1, DPH3P1, DPM1, DPM2, DPM3, DPYS, DQX1, DROSHA, DSCR4, DSCR8, DSN1, DUOX2, DUOXA2, DUS1L, DUS2, DUS4L, DUSP4, DUSP6, DXO,
DYNC1LI2, DYNC2I2, DYNLRB2, DYNLT5, EAF1, EBLN3P, EBNA1BP2, ECD, EDC3, EDF1, EEF1A1, EEF1AKMT2, EEF2, EEF2K, EFCAB10, EFCAB13, EFCAB14, EFCAB6, EGFL7, EHMT1, EID3, EIF1, EIF2B2, EIF2D, EIF2S2,
EIF2S3, EIF3E, EIF4A2, EIF4G3, EIF5A2, EIPR1, ELFN1, ELOB, ELOVL2, ELP6, EMC1, EMC7, EML4, EMP3, ENG, ENOSF1, ENTPD8, ENTR1, EPB41, EPB41L4A-AS1, EPCIP-AS1, EPDR1, EPS15L1, ERAL1, ERBB2,
ERCC6L2, ERH, ERMP1, ERP44, ESCO2, ESR2, ESRP2, ETNK1, EVX2, EXD1, EXO1, EXOC4, EXOG, EXOSC10, EZR, FAAH, FAM120B, FAM149B1, FAM162B, FAM225A, FAM225B, FAM234A, FAM50B, FAM76A, FANCL,
FAR1, FBN1, FBXL5, FBXO10, FBXO22-AS1, FBXO28, FBXO47, FBXO8, FBXW2, FEM1B, FEM1C, FEN1, FGD3, FGF7, FGFR1OP2, FHIP2B, FIGNL1, FIS1, FKTN, FLJ21408, FLJ36000, FMO4, FN3KRP, FNDC3A, FRG1,
FRG1BP, FRRS1L, FSHB, FTMT, FTSJ3, FUBP3, FUCA1, FURIN, FYCO1, FZD2, GABARAPL2, GABARAPL3, GABPB1, GABPB1-IT1, GABRE, GALC, GALK2, GALNT9, GANC, GAPVD1, GATAD1, GATB, GATD3, GBA2, GCC1,
GCSAML, GCSH, GDA, GDPGP1, GET4, GFI1B, GFM1, GGA3, GGTA1P, GINS3, GK5, GLT6D1, GMCL1, GMEB1, GMPR, GNL3L, GOLGA2, GOLGA4, GOPC, GPATCH2L, GPR135, GPR150, GPR176, GPR180, GPR183,
GPRC5B, GRK4, GSPT1, GSTK1, GTF2A2, GTF2B, GTF2E1, GTF2H1, GTF3C5, GTPBP10, GTSF1, GUCY1A1, GUSBP5, H1-6, H2AC1, H2AC12, H2AC14, H2AC16, H2AC6, H2BC1, H2BC10, H2BC12, H2BC14, H2BC3, H2BC4,
H2BC6, H3-4, H3C1, H3C10, H3C11, H3C12, H3C3, H3C6, H3C8, H4C1, H4C13, H4C6, H4C7, HADHA, HADHB, HAND2, HAND2-AS1, HAUS2, HAUS4, HCCS, HDDC3, HDHD5, HDHD5-AS1, HEMGN, HERC4,
HEXIM1, HEXIM2, HIF3A, HINT2, HLTF, HMGB3P1, HMGCS1, HMGN3, HMMR, HMX2, HMX3, HNRNPAB, HNRNPF, HNRNPUL1, HORMAD1, HPS5, HSD17B4, HSFY1P1, HSP90AB1, HSP90AB4P, HSPA2, HSPA5, HSPA7, HSPA9, HSPG2,
HTATIP2, HUS1B, HYI, IARS1, IDI1, IFI27L1, IFNGR2, IFT27, IFT56, IFT70A, IFT88, IGHMBP2, IGSF3, IL10, IL18, IL22RA2, IL25, ILKAP, IMMP2L, IMP3, IMPACT, INPP5B, INSM2, INTS13, INTS2,
INVS, IPO7, IQSEC1, IREB2, ITGA2B, ITGB3, ITSN2, IZUMO1, JAGN1, JKAMP, JPT1, JRKL, KASH5, KAT7, KCNG2, KCNJ15, KCNJ18, KCNK15, KCNN4, KCNQ1OT1, KDM3B, KDM7A, KHDC4, KHSRP, KIAA0513,
KIAA1328, KIAA1586, KIF18B, KIF22, KIF23, KIF2B, KIFAP3, KIN, KIR3DL3, KISS1, KLF11, KLHDC9, KLHL20, KLHL6, KLRC1, KMT5A, KNL1, KPTN, KRR1, KRT72, KRTAP10-5, KRTAP10-6, KRTAP12-2, KRTAP20-1, KRTAP6-1,
L2HGDH, L3HYPDH, LACTB, LAS1L, LATS1, LCN2, LDHB, LEMD1, LGMN, LIG3, LIMA1, LIN9, LINC00028, LINC00304, LINC00518, LINC00921, LINC01547, LINC03040, LIPT2, LMBR1L, LOC100128076, LOC100128098, LOC100128398, LOC100128675, LOC100128977,
LOC100129387, LOC100130093, LOC100130298, LOC100130386, LOC100130557, LOC100130581, LOC100130992, LOC100131176, LOC100131347, LOC100131366, LOC100131496, LOC100131726, LOC100132273, LOC100132526, LOC100133612, LOC100133957, LOC100134229, LOC100188947, LOC100190940, LOC100272217, LOC100287944, LOC100288198, LOC100288842, LOC100292680, LOC100306975,
LOC100499194, LOC100499227, LOC100499466, LOC100499489, LOC100500773, LOC100505681, LOC100505702, LOC100505738, LOC100505826, LOC100505876, LOC100506012, LOC100506025, LOC100506233, LOC100506321, LOC100506409, LOC100506649, LOC100506730, LOC100506810, LOC100506866, LOC100506930, LOC100506963, LOC100507194, LOC100507246, LOC100507391, LOC100507564,
LOC100507605, LOC100526771, LOC100630918, LOC100859930, LOC145783, LOC148413, LOC148824, LOC170425, LOC201651, LOC255411, LOC255512, LOC284215, LOC284440, LOC284751, LOC284801, LOC285375, LOC285441, LOC285456, LOC285540, LOC285548, LOC285819, LOC286002, LOC286059, LOC286190, LOC286367,
LOC338739, LOC347411, LOC374443, LOC386758, LOC387647, LOC389458, LOC399708, LOC400643, LOC440117, LOC440900, LOC440944, LOC554206, LOC641746, LOC642236, LOC643037, LOC643339, LOC643723, LOC644189, LOC644961, LOC646813, LOC647979, LOC648987, LOC653486, LOC653566, LOC728558,
LOC728739, LOC729013, LOC729506, LOC729678, LRG1, LRP5, LRPPRC, LRRC20, LRRC28, LRRC3, LRRC34, LRRC3C, LRRC46, LRRC56, LRRC57, LRRC59, LRRK1, LRRTM4, LRWD1, LSM4, LSS, LUC7L, LUC7L2, LY6S-AS1, LYPD4,
LYPLA1, LYPLAL1, LYSMD3, MAB21L2, MACF1, MACROD1, MAEA, MAGEB2, MAGI3, MAGOH, MAN2A1, MAN2C1, MAOA, MAP3K13, MAP3K14, MAP7D2, MAPK6, MAPKAP1, MAPKBP1, MAPRE1, MAPT, MARCKS, MAST1, MAT2A, MBOAT2,
MBOAT4, MBTPS1, MC3R, MCC, MCL1, MCM3AP, MCM3AP-AS1, MCMDC2, MCRS1, MCU, MDC1, MED19, MED22, MED4, MED7, MED8, MEG3, MEPCE, MESD, METAP1, METTL13, METTL22, METTL3, METTL4, METTL5,
METTL6, MGA, MICOS10, MICOS10-NBL1, MICU1, MIER2, MIMT1, MINDY2, MIR101-2, MIR105-1, MIR105-2, MIR1207, MIR1238, MIR127, MIR1296, MIR1298, MIR144, MIR181A1, MIR181B1, MIR1908, MIR199B, MIR219A2, MIR219B, MIR223, MIR2861,
MIR301A, MIR3143, MIR3154, MIR3177, MIR3187, MIR3193, MIR323B, MIR337, MIR3610, MIR3651, MIR3684, MIR3689A, MIR3689B, MIR3689C, MIR3689D1, MIR3689D2, MIR3689E, MIR3689F, MIR3928, MIR3960, MIR433, MIR4422, MIR4514, MIR4515, MIR451A,
MIR451B, MIR4668, MIR4675, MIR4687, MIR4693, MIR4707, MIR4715, MIR4716, MIR4722, MIR4732, MIR4745, MIR4762, MIR504, MIR548AL, MIR548H2, MIR564, MIR611, MIR617, MIR658, MIR659, MIR663A, MIR7-3, MIR7-3HG, MIR767, MIS18A,
MKS1, MLC1, MLLT11, MMP24, MNDA, MOCS3, MORN5, MOV10L1, MPHOSPH6, MPHOSPH8, MPI, MPP3, MPZL3, MR1, MRFAP1L1, MRGPRD, MROH8, MRPL10, MRPL20, MRPL21, MRPL33, MRPL41, MRPL52, MRPS16, MRPS22,
MRPS23, MRPS7, MRS2P2, MRTFA, MRTO4, MS4A13, MSL1, MSL3, MSL3B, MSRB2, MST1P2, MTERF1, MTFP1, MTG2, MTMR9, MTRF1, MTRNR2L1, MTSS1, MTX1, MUL1, MUSK, MUTYH, MYCL, MYO19, MYO1H,
MYO5A, MYO9A, MYT1, N4BP2L2, NAA11, NACA, NADK2, NAF1, NANS, NASP, NAXD, NBR2, NCAPG2, NCOA4, NDC1, NDC80, NDOR1, NDUFA12, NDUFA3, NDUFA6, NDUFA8, NDUFC1, NDUFS4, NDUFS6, NECAB1,
NEDD4, NEK8, NEMF, NET1, NEU1, NFE2L1, NFIA, NFIX, NFU1, NFXL1, NFYC, NGDN, NIBAN3, NIPSNAP1, NIPSNAP3A, NIPSNAP3B, NKIRAS2, NKX3-2, NMD3, NMNAT1, NNAT, NOA1, NOAZFP, NOB1, NOP10,
NOP14, NOS3, NOSIP, NOX5, NPAS4, NPFFR1, NPTN, NPY1R, NPY2R, NQO1, NR1H3, NR2C2AP, NRBF2, NRF1, NRSN2, NSFL1C, NSMCE1, NTAN1, NTMT1, NTPCR, NUBP2, NUCKS1, NUDCD2, NUDT13, NUDT4,
NUDT4B, NUMBL, NUP155, NUP205, NUP58, NUP85, NUS1, NVL, NXT2, OAZ2, OBI1, OCIAD1, OGG1, OGN, OIT3, OLA1, OLIG1, OPN1SW, OR10AD1, OR10AG1, OR10H3, OR10H4, OR13C5, OR13F1, OR2AK2,
OR2L13, OR2M1P, OR2T1, OR2T33, OR2T4, OR2T8, OR4C15, OR4D11, OR4D5, OR4F6, OR4K17, OR4L1, OR4N3P, OR51B5, OR52D1, OR56A3, OR5AR1, OR5J2, OR5M11, OR5W2, OR6F1, OR8U3, OR9G1, OR9G9, ORC5,
ORM2, OSBPL6, OSR2, OXSR1, P2RX2, P2RY10, P3H4, P4HA1, P4HA3, P4HB, PABPN1, PACS2, PAK1IP1, PALM, PAN2, PAPOLB, PARN, PARP12, PAXBP1, PAXX, PBX3, PCBD1, PCBP1, PCBP1-AS1, PCDH15,
PCDHGA11, PCDHGA12, PCDHGA6, PCDHGB5, PCK1, PCNT, PDCD6IP, PDE12, PDE7A, PDK2, PDRG1, PEG10, PEG3, PER3, PERP, PEX39, PFDN5, PFKM, PGAP3, PGBD4, PGC, PGK1, PHAF1, PHAX, PHF14,
PHF20L1, PIAS1, PIAS3, PIF1, PIGH, PIGT, PIGW, PIM1, PIP5K1A, PIP5K1C, PITHD1, PJVK, PKM, PKN3, PKNOX1, PLA2G4F, PLAAT5, PLCG1, PLCG2, PLGRKT, PLPP5, PLPP6, PLS1, PMFBP1, PMPCA,
PNKP, POFUT4, POGK, POLE2, POLE4, POLR1A, POLR1C, POLR1E, POLR1F, POLR1H, POLR3A, POU2F1, POU3F2, PPBPP2, PPCS, PPHLN1, PPID, PPIE, PPIEL, PPM1D, PPM1G, PPP1R15B, PPP1R8, PPP2R3C, PPP2R5C,
PPP3CC, PPP4R3B, PRC1, PRDM15, PRDM2, PRIM1, PRKAB2, PRKACG, PRKRA, PRORP, PRPF3, PRPF4, PRPF6, PRR14, PRR32, PRRG2, PRSS37, PRSS42P, PRSS58, PSEN1, PSMA4, PSMB1, PSMB6, PSMC1, PSMC5,
PSMD11, PSMD13, PSMD8, PSME3IP1, PTCD3, PTGER4, PTGR2, PTOV1, PTP4A1, PTPDC1, PTPN23, PTPRU, PUM1, PUS3, PWP2, PYGO1, PYM1, QSOX1, QSOX2, RAB12, RAB18, RAB29, RAB30, RAB32, RAB33A,
RABGGTB, RABL3, RACGAP1, RAD21, RAD21-AS1, RAD23A, RAD51B, RAD51C, RAD54B, RAD9B, RALGAPB, RALY, RAMAC, RAN, RANBP2, RAP2A, RARRES1, RBAK, RBAK-RBAKDN, RBBP4, RBM17, RBM18, RBM28, RBM34, RBM45,
RBMX, RDH16, RDM1, RECQL5, REEP3, REPIN1, REX1BD, RFC3, RGP1, RHEB, RHOV, RIC8B, RINT1, RIOK2, RLIG1, RMP64, RNF111, RNF126, RNF130, RNF166, RNF183, RNF185, RNF19B, RNF20, RNF32,
RNF32-DT, RNF7, RNU6ATAC, ROCK1P1, RP9P, RPA2, RPF1, RPF2, RPL10, RPL10A, RPL10L, RPL11, RPL13, RPL13A, RPL13AP5, RPL18, RPL18A, RPL19P12, RPL21, RPL21P28, RPL22, RPL23, RPL23A, RPL27, RPL29,
RPL34, RPL35, RPL36A, RPL36A-HNRNPH2, RPL39L, RPL41, RPL5, RPL6, RPL7A, RPLP0, RPLP1, RPN2, RPP30, RPP40, RPS10, RPS10-NUDT3, RPS12, RPS13, RPS14, RPS16, RPS19, RPS2, RPS20, RPS21, RPS24,
RPS27L, RPS3, RPS3A, RPS6, RPS6KA5, RPS7, RPS8, RPSA, RPTOR, RRP1, RSL1D1, RSRC1, RTCA, RTL6, RTN2, RUSC2, S100A4, SAE1, SAMD10, SAMD15, SAP30BP, SAPCD2, SAR1A, SAYSD1, SCAMP2,
SCAND2P, SCAP, SCARNA15, SCARNA16, SCGB1C1, SCIN, SCRN3, SDAD1, SDF2, SDF4, SDHAF2, SDHAF3, SDHD, SEC11A, SEC14L1, SEC23IP, SEC24C, SEH1L, SEL1L, SELENOH, SENP1, SEPHS2, SEPSECS, SESN3, SETD5,
SETX, SF3B3, SFI1, SGCE, SGK1, SGTA, SH2B3, SH3GL3, SH3YL1, SHC4, SHISAL2A, SIRT3, SIX1, SKOR1, SLC15A1, SLC16A6, SLC20A1, SLC22A12, SLC22A14, SLC25A31, SLC25A38, SLC25A5-AS1, SLC26A4, SLC26A8, SLC27A4,
SLC30A10, SLC35D4, SLC35G5, SLC38A6, SLC39A9, SLC3A2, SLC44A1, SLC45A2, SLC71A1, SLC9A1, SLC9B1, SLFN13, SLX9, SMAP1, SMARCC1, SMC2, SMIM11, SMIM12, SMIM8, SMPD3, SMYD2, SNAPC5, SNAR-E, SND1, SND1-IT1,
SNF8, SNHG1, SNHG12, SNHG15, SNHG20, SNHG29, SNHG9, SNIP1, SNORA10, SNORA11B, SNORA13, SNORA14A, SNORA14B, SNORA16A, SNORA17A, SNORA17B, SNORA21, SNORA3A, SNORA3B, SNORA44, SNORA55, SNORA6, SNORA61, SNORA64, SNORA65,
SNORA70, SNORA70G, SNORA78, SNORA84, SNORA9, SNORD100, SNORD101, SNORD116-1, SNORD116-10, SNORD116-14, SNORD116-15, SNORD116-16, SNORD116-26, SNORD116-28, SNORD116-29, SNORD116-8, SNORD12, SNORD126, SNORD12B, SNORD12C, SNORD139, SNORD15A, SNORD16, SNORD18A, SNORD18B,
SNORD18C, SNORD1A, SNORD1B, SNORD1C, SNORD2, SNORD22, SNORD24, SNORD25, SNORD26, SNORD27, SNORD28, SNORD29, SNORD30, SNORD31, SNORD32A, SNORD33, SNORD34, SNORD35A, SNORD36A, SNORD36B, SNORD36C, SNORD38A, SNORD42B, SNORD44, SNORD45A,
SNORD45C, SNORD46, SNORD47, SNORD49A, SNORD49B, SNORD4A, SNORD52, SNORD55, SNORD59A, SNORD59B, SNORD60, SNORD61, SNORD65, SNORD68, SNORD72, SNORD75, SNORD76, SNORD77, SNORD78, SNORD79, SNORD80, SNORD83A, SNORD98, SNORD99, SNRK,
SNRNP40, SNRPA, SNRPA1, SNRPB2, SNX1, SNX16, SNX19, SNX21, SNX6, SNX9, SOCS5, SOX7, SP9, SPATA31H1, SPDL1, SPESP1, SPG11, SPG21, SPHK2, SPIDR, SPMIP3, SPRY1, SPTBN4, SPTY2D1, SRCAP,
SREBF2, SRGAP3, SRGN, SRRM2, SSB, SSR1, SSR3, SSRP1, SSTR3, ST6GAL1, ST6GALNAC1, STAM2, STAU1, STIM1, STK38L, STK4, STOM, STOX1, STPG2, STRIP1, STT3A, STX4, STXBP1, STXBP3, SUB1,
SUCLG2, SUMO3, SUN5, SUPT6H, SWAP70, SWI5, SYCP2L, SYMPK, SZT2, TAB1, TACR2, TAF12, TAF1C, TAF7, TAF9B, TAMM41, TAOK2, TARM1, TARS1, TAS1R3, TASOR, TASOR2, TBC1D13, TBC1D15, TBC1D19,
TBC1D22B, TBC1D3, TBC1D3F, TBCCD1, TBCD, TBCE, TBP, TCERG1, TCF24, TEKT4P2, TENT5D, TERB1, TERB2, TERC, TERF1, TESK2, TESPA1, TEX11, TEX14, TEX19, TEX30, TEX41, TFDP2, TFG, THBS3,
THNSL2, THOP1, THUMPD1, THUMPD3, TIAL1, TICAM2, TICRR, TIGD2, TIGD7, TIMCC, TIMM10B, TIMM17A, TIMM8B, TIPARP, TIPE3, TIPRL, TK2, TKFC, TKTL2, TM9SF4, TMBIM6, TMCO1, TMED1, TMED8, TMEM101,
TMEM14C, TMEM150B, TMEM185B, TMEM203, TMEM207, TMEM216, TMEM217, TMEM222, TMEM223, TMEM240, TMEM258, TMEM260, TMEM266, TMEM267, TMEM268, TMEM277P, TMEM41A, TMEM42, TMEM87A, TMEM98, TMPRSS11F, TMPRSS12, TMX2, TMX2-CTNND1, TNFAIP8,
TNFRSF10B, TNFRSF9, TNK1, TOE1, TOLLIP, TOMM6, TOPAZ1, TP53BP1, TPGS2, TPRKB, TPTEP1, TRA2B, TRAK1, TRAM1, TRANK1, TRAP1, TRAPPC12, TRAPPC2B, TRIM14, TRIM17, TRIM25, TRIM37, TRIM4, TRIM44, TRIM68,
TRIP4, TRMT10B, TRMT5, TRPM7, TSEN15, TSGA13, TSLIG1, TSPEAR-AS1, TSPYL3, TSSK6, TTBK2, TTC14, TTC23L, TTC32, TTC33, TTLL10, TTYH1, TUBA8, TUBGCP3, TUG1, TWSG1, TXN, TXN2, TXNIP, TXNL1,
TYMP, UAP1L1, UBA52, UBALD2, UBE2C, UBE2D4, UBE2I, UBE2QL1, UBE4A, UBLCP1, UBN2, UBR3, UBXN11, UBXN4, UFSP2, UHMK1, UHRF2, ULBP1, ULK4, UPF2, UQCC1, UQCC2, UQCRC2, URB1, URB1-DT,
URGCP, URI1, USF1, USP10, USP2, USP32, UTP14C, UTP4, UXT, VAMP3, VANGL1, VAPA, VAPB, VBP1, VCPKMT, VDAC2, VDAC3, VHL, VIPR1, VIPR2, VKORC1, VMA21, VPS29, VPS33B, VPS37B,
VPS37C, VPS39, VRK1, VTA1, WASHC2C, WASHC4, WDR31, WDR35, WDR36, WDR4, WDR48, WDR74, WDR86, WEE1, WFIKKN2, WRAP73, WT1, WT1-AS, XKR3, XRCC2, YARS1, YEATS4, YIPF3, YJU2B, YPEL3,
YTHDC1, YTHDC2, YTHDF2, YWHAB, YY2, ZBED5, ZBED6, ZBTB17, ZBTB26, ZBTB40, ZBTB43, ZBTB44, ZBTB6, ZC3H14, ZC3H18, ZCCHC17, ZCCHC7, ZCRB1, ZCWPW1, ZDHHC7, ZFAND1, ZFAND4, ZFAS1, ZFP1, ZFP14,
ZFR, ZFYVE19, ZIM2, ZMPSTE24, ZMYM6, ZMYND12, ZNF100, ZNF101, ZNF107, ZNF12, ZNF132, ZNF133, ZNF140, ZNF16, ZNF181, ZNF20, ZNF200, ZNF204P, ZNF217, ZNF22, ZNF22-AS1, ZNF221, ZNF23, ZNF234, ZNF239,
ZNF25, ZNF250, ZNF26, ZNF260, ZNF264, ZNF267, ZNF280C, ZNF280D, ZNF281, ZNF284, ZNF285, ZNF30, ZNF302, ZNF304, ZNF331, ZNF334, ZNF345, ZNF350, ZNF354A, ZNF367, ZNF37A, ZNF394, ZNF418, ZNF419, ZNF426,
ZNF43, ZNF44, ZNF441, ZNF442, ZNF461, ZNF484, ZNF487, ZNF503-AS1, ZNF507, ZNF528, ZNF547, ZNF551, ZNF556, ZNF560, ZNF564, ZNF569, ZNF57, ZNF570, ZNF573, ZNF582, ZNF585A, ZNF585B, ZNF586, ZNF605, ZNF607,
ZNF611, ZNF613, ZNF644, ZNF649, ZNF655, ZNF663P, ZNF665, ZNF671, ZNF675, ZNF676, ZNF680, ZNF683, ZNF69, ZNF692, ZNF708, ZNF740, ZNF75A, ZNF765, ZNF766, ZNF772, ZNF773, ZNF774, ZNF777, ZNF782, ZNF79,
ZNF790, ZNF793, ZNF812P, ZNF814, ZNF821, ZNF830, ZNF833P, ZNF835, ZNF836, ZNF839, ZNF84, ZNF844, ZNF845, ZNF875, ZNF878, ZNF879, ZNF880, ZNFX1, ZRANB2, ZSCAN12P1, ZSCAN18, ZSCAN21, ZSCAN25, ZSWIM1, ZUP1
